# synaptic target recognition

Organism: Danio rerio
Source: Gene Ontology annotations
Aspect: biological process
Evidence codes: IEP expression pattern

The process in which a neuronal cell in a multicellular organism interprets signals produced by potential target cells, with which it may form synapses.

Genes annotated directly (1):
- efnb2a (ephrin B2a): acts upstream of or within, IEP PMID:15007827

Identifier: GO:0008039
Synonyms: neuronal targeting
Parent terms: is a neuron recognition
